Gene list: preribosome, small subunit precursor (GO:0030688)
Species: Caenorhabditis elegans
Database: WormEnrichr library Coexpression Predicted GO Cellular Component 2018
Set type: genes predicted for the term from their co-expression with genes already linked to it

Genes (170):
mes-3, osm-3, let-363, K05C4.5, W09C5.1, dph-3, rgr-1, ngp-1, smc-4, syf-3, gcn-2, F44G4.1, mrps-5, exos-7, prp-3, aak-1, pro-1, frm-4, F54B3.1, ZK1127.5, rrp-1, mtm-1, Y45F10D.7, Y61A9LA.10, alkb-8,
mak-2, rcq-5, pro-3, ddx-19, let-716, fzo-1, nol-6, nol-53, T23D8.3, fbxl-1, rbm-28, rrf-3, nfi-1, znfx-1, dhc-1, jmjd-1.2, zhit-3, apc-1, tif-1A, smg-3, dis-3, elac-2, smg-1, znf-622, asna-1,
hil-1, nsun-1, trr-1, ythc-2, Y41C4A.9, odr-10, gro-1, drh-3, prmt-1, teg-4, Y54E5A.5, gtf-2H1, nap-1, C25G4.2, ddb-1, K07F5.15, F46F11.1, riok-1, nrde-2, bmk-1, mrps-11, cps-6, vps-34, him-1, dnc-1,
gfm-1, puf-12, nol-14, parg-1, cku-70, lias-1, rsl-24D1, F36A2.2, cpsf-3, pik-1, T20B12.3, adah-1, nath-10, rpc-1, rpom-1, dcaf-1, pro-2, nuaf-1, rad-50, abcf-3, mrps-18B, lpd-6, tra-2, rha-2, F52C12.6,
htp-3, atl-1, syf-1, figl-1, riok-3, Y67H2A.7, prmt-7, phka-1, toe-1, hars-1, catp-6, rpoa-1, rpac-40, C16A3.6, mrpl-37, rpoa-2, rpb-2, qars-1, R05D3.12, Y54E10A.11, aspm-1, C53H9.2, ubr-4, cyl-1, gcn-1,
dcr-1, vars-1, exos-9, mrpl-47, nsun-2, utp-20, pdpr-1, cua-1, nog-1, K04C2.2, mtr-4, rbd-1, timm-23, F30A10.9, Y53C12B.1, nobh-1, cct-1, parn-1, rde-1, riok-2, met-2, rrf-2, adr-1, F59E12.6, prp-6,
znf-593, spt-5, F55F8.3, tag-151, F52C6.3, nst-1, rrf-1, ztf-17, elpc-3, nrde-1, E02H1.1, elpc-4, gldi-1, byn-1, klp-12, Y52B11A.10, gop-1, rrsr-1, C37H5.5, cpsf-1
